GO term: DNA-binding transcription activator activity, RNA polymerase II-specific
Species: Gallus gallus
Database: Gene Ontology annotations
Description: A DNA-binding transcription factor activity that activates or increases transcription of specific gene sets transcribed by RNA polymerase II.
Identifier: GO:0001228
Synonyms: RNA polymerase II transcription regulatory region sequence-specific DNA binding transcription factor activity involved in positive regulation of transcription; transcriptional activator activity, RNA polymerase II transcription regulatory region sequence-specific DNA binding
Parent terms: is a DNA-binding transcription factor activity, RNA polymerase II-specific; is a DNA-binding transcription activator activity
Aspect: molecular function
Evidence codes: IBA biological aspect of ancestor; IDA direct assay; IEA electronic annotation; ISS sequence or structural similarity

Genes annotated directly (10):
- HSF3 (heat shock factor protein 3): enables, IDA PMID:8972228
- CEBPB (CCAAT/enhancer binding protein beta): enables, IDA (happens during cell quiescence; has input EXFABP) PMID:10409760; IEA
- NFYA (nuclear transcription factor Y subunit alpha): contributes to, IEA | enables, IEA
- HSF1 (heat shock transcription factor 1): enables, IDA PMID:8972228; IEA; ISS
- NFE2L1 (nuclear factor, erythroid 2 like 1): enables, ISS PMID:10601325; ISS PMID:11342101; ISS PMID:20385086; ISS PMID:22586274
- EN2 (engrailed homeobox 2): enables, IDA PMID:12642491
- SIX3 (SIX homeobox 3): enables, IEA; ISS
- HOXD13 (homeobox D13): enables, IEA; ISS
- TCF21 (transcription factor 21): enables, ISS
- NFKB1 (nuclear factor kappa B subunit 1): contributes to, IEA | enables, IEA

Genes annotated directly: enables, IEA (226):
GLIS2, NKX2-2, OVOL3, ZBTB17, MAFF, DLX2, HOXB1, HINFP, TBX3, GLI1, TCF3, YY2, TBX5, NKX2-5, ZBTB7B, FOXN1, LOC101748577, ETV5, NHLH2, ATF2, ONECUT2, OTX2, A0A8V0XXN0, MEF2C, RBPJ,
NR1H4, NFAT5, NEUROD6, NKX6-3, FLI1, HAND1, A0A8V0ZF74, IRF5, MYOD1, NEUROD2, TFAP4, A0A8V1A7R6, GATA3, OTX1, TBX20, NFYB, KLF7, ATF6B, MYF5, GATA2, RFX6, EHF, MAF, A0A8V0YHD2, PRRX1,
PGR, ZBED4, EBF2, GATA4, REL, LMX1A, RFX2, IRF6, BCL11B, ELF1, KLF5, POU4F3, POU1F1, SOX9, ELK4, HOXD8, ATMIN, RUNX1, WT1, CSRNP2, ARX, GTF2I, PLAGL2, DMRT2, E4F1,
PAX6, ELF5, LHX2, NFATC2, ZFAT, IKZF3, PAX5, KMT2D, HOXB7, HLF, NFKB2, NR1H3, A0A8V0Z636, FOXI1, MYOG, HOXB3, PRDM2, RBPJL, ATOH1, SHOX, PTF1A, PPARA, ESR1, LOC769000, MEF2B,
NEUROD1, FEZF2, ISL1, ZIC1, MEF2A, BHLHA15, SOX30, NFATC3, CSRNP1, IRF1, ASCL2, LHX3, PLAG1, TFEB, NR3C1, ZIC3, MYBL1, IRF4, FOXJ1, A0A8V1ADS8, JUN, CLOCK, NFIA, STAT3, MLXIP,
ETV4, BACH1, TLX1, A0A8V0XN14, POU3F2, HOXA10, CCDC160, NFE2L2, POU4F1, RFX4, GSX1, CEBPD, HOXD3, HIF1A, EGR3, PLSCR1, SIX5, HEYL, E2F5, GCM2, NFIB, ZNF76, VEZF1, HOXD10, MITF,
BARHL1, ZBED1, RFX5, HOXC13, FOXO4, FOSL2, MYF6, USF1, DLX5, MSX1, A0A8V0YCN1, MIXL1, STAT6, SREBF2, CEBPA, MYB, NR1I3, PRDM12, GBX2, ZNF395, ELK3, BARHL2, CARF, E2F1, TBX19,
A0A8V0XX09, HSF2, GLIS1, PHOX2B, HNF4A, KLF10, TP73, HOXD4, SRF, JUND, FOXK2, FOXO1, HOXC11, NR4A1, TBX21, TWIST1, SREBF1, MYBL2, MSGN1, ZNF639, ETS1, FOXJ2, MEOX2, FOS, CREBRF,
RORB, CREB3L3, HAND2, CREB3L4, HOXB2, AR, SMAD2, ESRRG, MYC, TCF12, HOXA1, ZNF131, NR4A3, ELF3, GABPA, GCM1, HOXC10, ARNT2, MAFA, A0A8V0YNK0, POU4F2, HOXA5, PROX1, MYCN, MLXIPL,
LHX4

Genes annotated directly: enables, IBA; IEA (18):
GRHL2, GRHL1, ATF4, NKRF, USF3, TFCP2, MEIS1, SOX12, ZNF750, TFAP2C, GRHL3, RREB1, A0A8V0XY91, SOX21, SOX11, SOX1, MEIS2, ALX1

Genes annotated directly: enables, IBA (20):
A0A8V0XHL7, A0A8V0YYM3, GMEB1, GMEB2, LOC112531072, LOC426821, MECOM, PBX4, PRDM13, PRDM16, SOX14, SOX17, SOX2, SOX3, SOX7, TFAP2D, TFCP2L1, ZNF423, ZNF711, ZNFB3

Genes annotated directly: contributes to, IEA (4):
- E2F3 (E2F transcription factor 3)
- RFXANK (regulatory factor X associated ankyrin containing protein)
- RFXAP (regulatory factor X associated protein)
- E2F2 (E2F transcription factor 2)
